# purpura, thrombocytopenic, idiopathic; werlhof's disease

Organism: Homo sapiens
Source: Harmonizome dataset GAD Gene-Disease Associations
Set type: disease
Association: gene-disease associations curated from genetic association studies
Measurement: genetic association by data aggregation from genome-wide association and other genetic association studies

disease cluster belonging to disease group immune (Genetic Association Database)

Genes (19):
HLA-B TLR5 HLA-A IL6 IL10 IL1RN TLR4 HLA-DRB1 TLR2 FCGR2B IL4 PTPN22 TNF CTLA4 MBD4 IL2 IFNG IL1B HLA-DQB1
